SK-UT-1
Homo sapiens, Enrichr library DepMap WG CRISPR Screens Broad CellLines 2019

Set type: genes whose CRISPR knockout reduces the fitness of a cancer cell line
Resource: https://depmap.org/

Genes (346):
ABCB10 ABCG1 ACOT12 ACSL3 ADAT3 AKT1 ALOX15 AMFR ANKRD11 AP1G2 APC APRT ARHGDIA ARHGEF7 ARMC6 ARSA ASCL5 ASNS ATP13A1 ATP1B3 ATP5F1A ATP5MC1 ATP5MG ATP5PF ATP5PO
BIRC6 BOD1L1 BORCS8 BRD2 BTF3 C11orf68 C12orf56 C1QTNF5 CA11 CA7 CASC3 CCDC12 CCDC124 CCDC51 CCDC78 CCNL2 CCP110 CD2BP2 CEP97 CERS4 CGB5 CIDEB CIT CKS1B CLCC1
CLPB CLPS CNTNAP1 COA3 COA5 COQ5 COQ7 COX10 COX11 COX4I1 COX6A1 CPAMD8 CPAP CTDNEP1 CTU1 CTXN1 CYFIP1 DARS2 DAZAP1 DCPS DDX19B DDX39A DDX39B DERL2 DGCR8
DHX30 DIAPH3 DISP2 DMKN DNAH2 DNAJA1 DNAJC19 DOLPP1 DPH1 DPH2 DPH5 DPP9 DYRK1A E2F3 EAF1 EIF2AK4 EIF3J ELMO2 ELOF1 EPN3 ESPN ETV7 EXOC2 FANCF FBN3
FDX1 FECH FLII GABPB1 GANAB GATC GCSH GEMIN2 GGT1 GID4 GJD3 GNG13 GOLGA6L10 GOLGA8N GON4L GON7 GPAT2 GPATCH1 GPHRA GTF2H2 GTF2I H2AC14 H2AC18 HAPLN2 HAPLN4
HCFC1R1 HOMER3 HS6ST1 HSD11B1L HSD11B2 ILK INPP4A ISYNA1 ITGAV ITGB1 ITGB5 JAK3 KDSR KEAP1 KHDRBS1 KIF20A KIF20B KLF16 KNTC1 LAMTOR1 LDLR LEMD2 LENG1 LIAS LIG3
LIN54 LINC02875 MAP1LC3B MAP2K7 MAPKAP1 MDP1 MEIOC METTL23 MEX3A MGAT1 MGRN1 MICOS13 MIMS1 MINDY2 MON2 MPP3 MRM3 MRPL23 MRPL24 MRPL37 MRPL44 MRPL46 MRPL47 MRPL48 MRPL51
MRPS18C MRPS28 MT1G MT2A MTERF4 MTG1 MYB MYL4 MYO18A MZF1 NARS2 NCLN NDUFA13 NDUFAF1 NDUFAF7 NDUFC2 NDUFS1 NDUFS3 NDUFS8 NFATC2IP NISCH NMNAT1 NOA1 NPIPA5 NPIPB6
NSRP1 NSUN4 NUP58 NXT1 OGFR OPA1 OR1E2 OR2A1 OR3A3 OR4N2 OR7G3 OR8A1 OS9 OSBP OST4 OVCA2 OXLD1 P3H4 PALB2 PCNX3 PDCD6IP PDE12 PDZK1IP1 PEX26 PEX6
PGBDF PGLS PGPEP1 PIGH PIK3CA PLA2G4D PNISR POC1A POLG POTEC POTEI PRCC PRKAR1A PRODH PRP4K PRPF39 PRUNE1 PTCD1 PTTG1 PXN PYURF QRICH1 RAB10 RAC3 RAD1
RBFA RBM18 RBM27 RBM33 RBM4 REXO2 RFXANK RIF1 RMND5A RNASEH2A RPS10 RPUSD3 RPUSD4 RRAD RRAS2 RSU1 SACK1C SCAF4 SCNM1 SCRN2 SELENOW SERF2 SGTA SH3BP1 SH3GL1
SLC1A5 SLC20A1 SLC25A19 SLC2A1 SLC30A9 SLC35B2 SLC35E1 SLC38A12 SLC38A2 SLIRP SMIM7 SP2 SPAG9 SSB SSBP4 STN1 SUGP2 SULT6B1 SYT15 TECR TEFM TIMMDC1 TM7SF2 TMED10 TMEM147
TMEM167A TMEM38A TOMM70 TOX4 TP53 TRAPPC2L TRIM46 TRMT10C TRMT6 TRMT61A TRNAU1AP TROAP TRUB2 TSSK6 TTC14 TUFM TULP1 TXN2 UBA6 UGT1A8 UPF3A UPK2 UQCC2 USP17L5 UTP6
VAV1 VTN WDR54 WDR83 WDR83OS WDR87 WRN XPOT XRCC4 XYLT2 YJEFN3 YPEL1 ZC3H13 ZDHHC22 ZFP36L1 ZFR ZNF133 ZNF57 ZNF629 ZNF728 ZNHIT1
